Transcription factor: ceh-27 (Homeobox domain-containing protein)
Organism: Caenorhabditis elegans
Source: TFLink, small- and large-scale evidence

Targets (162):
ahsa-1, akap-17A, apb-1, atad-3, atf-6, atp-1, bag-1, bath-42, bmy-1, cap-2, cav-2, cct-1, cct-7, cct-8, cdc-48.1, ced-5, ceh-27, chst-1, cJTB-like, cnk-1, col-38, copz-1, cox-5A, cox-5B, cpsf-1,
cyc-2.1, cye-1, cyn-10, cyn-4, dad-1, dld-1, dnj-13, dnj-14, dnj-19, dnj-9, dpm-3, drr-2, ears-2, eas-1, eef-1A.1, eel-1, egg-5, eif-3.B, eif-3.C, ekl-4, emb-1, epg-9, fbxb-85, fib-1, fust-1,
gcy-33, glit-1, gmps-1, gpap-1, gst-27, hex-3, his-1, hsp-3, hsp-6, hsp-60, hsr-9, htz-1, icd-2, iff-2, ify-1, ile-2, imb-3, ins-39, jtr-1, kbp-4, larp-1, lig-4, lin-53, lin-9, maa-1,
mcrs-1, mdt-19, mex-1, mig-5, mog-4, mppb-1, mrck-1, mrps-28, mtcu-2, mut-15, nhl-2, nhr-47, npp-3, npp-6, npp-7, nra-2, nrde-2, nspc-17, ntl-11, par-2, pck-2, pdhk-2, pdi-3, pdi-6, pinn-1,
plrg-1, pqn-21, prp-19, prp-8, psf-1, rab-11.1, rab-18, rab-7, rbg-3, rfc-4, rom-4, rpa-2, rpl-11.2, rpl-15, rpl-18A, rpl-22, rpl-35, rpl-37A, rpl-41.2, rpl-5, rpl-7, rpl-7A, rps-12, rps-15, rps-19,
rps-20, rps-23, rps-24, rps-26, rps-28, rpsa-1, sco-1, sec-61.B, sec-61.G, serp-1.1, set-16, set-21, set-26, ska-3, spcs-3, spd-5, sqd-1, sre-23, sucl-1, sym-4, tag-340, tasp-1, tmem-107, top-2, trap-2,
trap-3, tre-1, twk-5, ubql-1, unc-40, unc-85, vha-8, vig-1, wapl-1, wip-1, wve-1, wwp-1
